# molybdopterin adenylyltransferase activity

Organism: Sus scrofa
Source: Gene Ontology annotations
Aspect: molecular function
Evidence codes: IEA electronic annotation

Catalysis of the reaction ATP + molybdopterin = diphosphate + adenylyl-molybdopterin.

Genes annotated directly (1):
- GPHN (gephyrin): enables, IEA

Identifier: GO:0061598
Parent terms: is a adenylyltransferase activity
